Organism: Homo sapiens
Source: Harmonizome dataset PFOCR Pathway Figure Associations 2023
Set type: pathway

Genes (8):
CNTF, LINGO1, LPA, MAG, PTEN, RHEB, TSC1, TSC2

Gene set: PMC3207219__F1
ROCK signaling pathway with focus on survival and regeneration (Pathway Figure Optical Character Recognition, )
Study: PMC3207219
Link: https://pfocr.wikipathways.org/figures/PMC3207219__F1.html
